Transcription factor: IGF1R (insulin like growth factor 1 receptor)
Organism: Homo sapiens
Source: TFLink, small- and large-scale evidence

Targets (69):
ANKRD30BL APOB ATP4A CARTPT CCDC200 CCSER1 CDC27 CHD6 CNTNAP2 CWH43 DCC DEFB115 DGCR6 DHFR DLG2 DPP6 EMB EXOC4 FBN1 GALC GALNT18 HCN1 HFM1 IGF1R IGKV2D-40
KCNK12 KIF5C LPAR3 MAN1A1 MTIF3 MTRNR2L1 MTRNR2L8 MUC3A MYO16 NOS1 OR4C12 PARN PCBD2 PDE3A PDE4B PDZRN4 PID1 PMF1 PRIM2 PTPRN2 RAMP3 ROCK1 SCN5A SENP2 SENP5
SHQ1 SLCO5A1 SNX16 SPTAN1 STAG1 TANK TMEM106A TMEM117 TRIM48 TRIM64C UGT2B4 UNC45B USP14 VPS13B XYLT1 ZNF254 ZNF664 ZNF716 ZNF717
